Organism: Homo sapiens
Source: miEAA, NPInter mature

microRNAs (8):
hsa-miR-1197, hsa-miR-130a-3p, hsa-miR-144-3p, hsa-miR-23a-3p, hsa-miR-23b-3p, hsa-miR-23c, hsa-miR-495-3p, hsa-miR-5688

microRNA set: SNRPE
